Gene list: PMC4496176-oncotarget-06-8687-s002.xls-prostate up-regulated-Unnamed 17
Species: Homo sapiens
Database: Enrichr library Rummagene signatures
Study: PMC4496176
Set type: gene sets mined from supplementary tables of open-access papers
Resource: https://rummagene.com/

Labelled up (23):
DPM2 GPAA1 GPLD1 PGAP1 PIGA PIGB PIGF PIGG PIGH PIGK PIGM PIGN PIGO PIGP PIGQ PIGS PIGT PIGU PIGV PIGW PIGX PIGY PIGZ
